Organism: Homo sapiens
Source: Enrichr library Enrichr Submissions TF-Gene Coocurrence
Set type: genes that most often occur with a transcription factor in gene lists submitted by users
Resource: http://amp.pharm.mssm.edu/Enrichr

Genes (299):
AURKB, TIMP1, NCOA3, TPBG, CDKN1A, CSTB, BCL6, TGFBR2, TIMP2, HOOK1, COL16A1, CLDN1, CCN3, PRNP, IFIT2, CDH11, DHRS3, VIM, ATP1B1, IGFBP5, NT5E, GEM, DKK1, SAT1, NUPR1,
SMIM29, CAMK2N1, CKB, SYNM, POLR1G, LOXL1, EFEMP1, LGALS1, TNC, CXCL12, TNFRSF12A, MMP2, TIMP3, GBP2, GPNMB, COL5A2, OPTN, ANXA3, ITGA5, SERPINB8, EMP1, LGALS3, COL4A2, DPYSL3, ENO2,
OSER1, GJA1, S100A6, CALD1, GADD45B, TUBA1A, APOD, OSMR, HSPB1, COL4A1, MICAL2, ANXA2, DDIT4, MFAP2, TGFB2, TSC22D3, DCN, MYOF, HTRA1, KLF4, LOXL2, SOX9, MGP, CAV2, RND3,
FOS, ZFP36, PHLDA1, FBLN1, PRG2, NRP1, ALDH1A3, COL6A2, COL1A1, CCN2, P4HA2, CLU, SPOCK1, TM4SF1, IRS1, ALCAM, EPAS1, RGS2, PSAT1, MLLT11, GDF15, ADAMTS1, TAGLN, CCL2, PRKCSH,
PCOLCE2, TXNIP, INHBA, EGR1, ADM, ITGA3, CCND1, PTGS2, S100A16, FRMD6, SPP1, COL12A1, LTBP1, VLDLR, SERPINH1, TGFBI, COL5A1, LOX, PLK2, DUSP1, LTBP2, CORO2B, ABLIM3, CHAC1, ASS1,
MAP1B, FOSL1, RAB31, IER3, PHLDB2, CD44, ID1, IGFBP6, COL1A2, GSN, TMEM158, BAMBI, ANGPTL4, MLF2, AMIGO2, SDC4, PLAT, PALLD, SLC7A5, FERMT2, EGFR, KCNMA1, LAMB3, JUN, SFRP1,
GFPT2, FHL2, LAMC2, SULF2, CCDC80, PLPP3, CCN1, FGFR1, ID2, PTP4A3, PDGFRA, C3, FST, AXL, LMCD1, VEGFC, PTX3, SERPINE1, DCLK1, BHLHE40, IRS2, NUAK1, ANTXR1, AHNAK, TRIB3,
EMP3, CAVIN1, DUSP4, FSTL1, CDKN2B, MRTFA, KLF6, FLNC, CDC42EP3, THBS2, CXCL10, IGFBP7, HSPB8, MGLL, TGM2, DUSP6, HOOK2, TUBB6, ANXA1, SYTL2, EPHA2, LRIG1, MYL9, PKN1, ITM2C,
ATF3, NIBAN1, AHNAK2, DUSP5, MRC2, FSCN1, PCDHB16, ASNS, F3, ITGA2, PLAUR, DLC1, VSIG2, GRB10, ID3, KLF9, COL6A1, JUNB, CYBRD1, PXDN, LPAR1, DPYSL2, CEBPD, ERRFI1, SLC7A11,
TGFBR3, G0S2, GABARAPL1, SEMA3C, PMEPA1, TINAGL1, MYLK, CRYAB, FBXO32, NDRG1, FHL1, NFIL3, IGFBP3, ABCA1, CRIM1, IFIT3, FBN1, THBS1, VCAN, CAV1, SGK1, SRPX, CADPS2, NNMT, MCAM,
CEBPB, PMP22, ACTA2, HBEGF, FEZ1, ENPP2, PHGDH, AMOTL2, HMOX1, CTHRC1, PROS1, MAFF, UPP1, VEGFA, PRSS23, PPP1R15A, PLOD2, COL3A1, PLAU, CD55, LIMCH1, TPM1, CYP1B1, DAB2, SCARA3,
IGFBP4, SNAI2, SERPINE2, DKK3, STC2, DDIT3, SPHK1, PPL, DDR2, MT2A, FN1, CLIP4, CSRP1, ANTXR2, MATN2, THY1, AKAP12, SPARC, RCAN2, ENC1, RFTN1, PMAIP1, MTHFD2, GADD45A

Gene list: LARP6
